Organism: Mus musculus (genes given as human orthologs)
Source: Harmonizome dataset Allen Brain Atlas Adult Mouse Brain Tissue Gene Expression Profiles
Set type: tissue
Association: gene-tissue associations by differential expression of gene across tissues
Measurement: gene expression by in situ hybridization

High expression (690):
RBIS, APH1A, COQ3, TYMS, TUBE1, FOXD2, TECR, PTH1R, MMRN2, CLRN1, DMXL1, THOC7, EPHB2, RNF168, DIPK1A, SH2D4A, NYNRIN, PLEKHN1, TYW2, GPR143, CCDC102A, NOD1, ADAM32, PBRM1, PRKD1,
UBE2R2, GHSR, PIGX, PAX7, SLC25A40, RBMS1, GFUS, PCSK7, IHH, ZNHIT1, ATP4A, MTDH, ATG14, ING1, FLT4, SHROOM2, MSH2, SLC4A8, GALNT12, SYMPK, GNE, STOX1, RAB32, KCNJ1, ANGPTL6,
MPP1, URB2, TLR5, PLXNB3, ADAMTS14, NKRF, EPPK1, PIGB, TACR2, SLC11A2, ASIC5, SLC6A16, MRM3, STAB2, PRELID3A, FASTKD1, ZFP1, ZBTB1, PSMA7, ANGPTL2, CBY2, CCDC174, ASTE1, MRPL43, IMP3,
IL21R, ZNF654, DCAF15, GJA3, GLB1L3, FDX1, LSP1, UBXN7, HMGXB3, EME1, ACBD3, NR2C2AP, ITPR2, VWA2, SMU1, PGP, RPAP1, HJURP, MRE11, TBXT, NME2, SLC34A2, FKBP2, ATIC, GHRH,
CLN8, NDUFB10, TIGD4, TCIRG1, DYNLT2B, DCUN1D4, LRRC3C, LATS1, TEFM, ALG6, PIKFYVE, ECM1, RGS10, PRKAR2A, HOXC11, ADCY10, FARSB, BICDL1, SIT1, DSCC1, OR51S1, TMEM267, SMARCA2, ASGR1, LLGL1,
MBNL1, RRM1, KRT73, METTL24, PTCD2, LCN10, TRIM72, MREG, MEFV, XKR9, ZBTB25, CDCA4, SLC35H1, ARHGEF10, SELENOO, SNX3, CORO6, C4orf50, BACC1, QTRT2, LIG1, EIF4B, TIRAP, PFN4, GPX5,
ARAP3, IL36R, MEN1, PLCB3, RTL8C, DNMT3A, VEPH1, PAPSS1, NCCRP1, UBE2N, LYSMD1, GOLT1B, TRPV6, CHPF, ZBTB40, ADORA3, ZNRF2, KCNA7, PNKD, SLC22A24, RNF224, FLT1, LRRCC1, TK1, PAX8,
PRKAA2, KCNA10, DTD1, CREB3L2, ADAM9, PMS1, CD46, GIMAP1-GIMAP5, RGSL1, PIGZ, TMEM80, RSAD2, CCT6A, ENTPD5, F11, STIP1, KAT2B, PIGQ, TMCO5A, R3HDML, MRPL20, POFUT4, HOXC4, SLC15A5, TCEA3,
BABAM2, MSX2, YRDC, BBS2, COMMD9, FUCA2, KIAA2013, STIL, AEN, NUP54, KMT2B, SZT2, MRPS7, CNTNAP1, EEF1E1, LDAH, MAP3K4, NFS1, NT5DC1, STAT2, CLUH, SRPRB, SCARB1, UNC93A, RNF4,
KLF1, FUT1, ADAMDEC1, PFKFB3, PAK4, MYLK4, ATAD2B, CRPPA, EXOSC1, SUCNR1, SRPK3, SYCP3, ZNF326, CAPN7, MRPL10, TRMT1L, ZBTB7C, TICRR, TLK2, OR13G1, ZNF519, GLB1L, INTS10, BCL6B, MRPL19,
OSBPL1A, GLIS2, NAIF1, CIDEC, NCKIPSD, FARSA, GARIN2, CCL1, PPP1CB, HIGD2A, PKD1L3, CYSLTR1, SNAPC5, TCEANC2, TSC1, SLC9D1, AANAT, GSTM3, CCDC68, MIA2, CMC1, HOXB2, COPG2, TIMM17A, LVRN,
ZNF444, FAM111A, OR51I2, SLC25A25, ZNF800, UNCX, VIP, PTPRM, ACAD9, UBL3, PSTK, TAF1B, GAL3ST4, EPHX3, SYNCRIP, ERMARD, IL17A, SDR39U1, WNT4, MOB3C, C2, ARL4C, ZNF707, VWCE, MSGN1,
EIF5, OCIAD1, LIPE, TIMM23, SOX11, PDZK1, GFI1, COL14A1, LEPROTL1, RBP2, ALS2CL, SAT2, FMO3, TCERG1L, GPR150, HAO1, CCR2, RYR2, STK31, ATF3, DOP1B, GPR157, MYO1G, NDUFS3, PTGR1,
DDX60, KANK1, BAG2, PHKG1, FGFR2, PDCD11, RABGAP1, LYZL6, ATP1B4, BBOX1, TFDP2, NMRAL1, MTERF3, PRRX2, KDM5D, BTNL9, TXLNG, MRPS6, THBS1, GPR152, NSUN5, ANKRD12, CXCR6, DOK7, PTRHD1,
GNAT3, SCFD1, KCNK6, ITGAX, POLR2M, VSX2, SLAIN1, WNT2B, CDKL4, ANKRD28, ZNF618, OAS3, EPM2A, SLC5A6, CAPN5, CELA1, ELOVL6, PSMD11, ZFAND1, COA3, ADGRE1, PARP16, ELMOD2, ENAH, UFSP2,
MVB12B, TAOK3, NDUFB8, SLC34A1, ANKRD60, ZMPSTE24, RIC3, PIGO, LIG4, CD48, GSDME, MAGEA10, PPM1K, USP8, KCNS3, SLC35B4, TDRD1, HOXB5, GPATCH11, ZBTB7A, STX6, GTF2B, STOML3, VPS29, MCC,
AVL9, UBLCP1, VPS41, MMD2, FBXO27, DCP2, BUB1B, XPA, AAMDC, STBD1, YLPM1, NAA10, ARID3A, USP33, TYW5, OPN4, PYGO2, PKP1, ADGRG3, FGF20, BIN1, RND1, KIF26B, STEAP4, SIGLEC9,
PAIP2, JAKMIP2, MGRN1, SCAMP3, ASPG, PARD6A, MARF1, DRG1, DNAAF11, GCFC2, SYNRG, NCDN, NRF1, TRPM2, METTL15, NUBP1, PLXNA3, G0S2, TMEM252, TEX46, TBX15, MTF1, CYP2R1, FKTN, CHRNB1,
HIKESHI, P2RX3, YIF1B, HAGHL, ELOVL2, CTDP1, GLT1D1, HOXC5, CD151, ASAH1, DNAH10, CLTB, PIK3CG, SSTR3, BPNT1, MAP2K7, GRSF1, BPIFB6, SMG6, TXNRD3, RARA, ARHGEF40, XIAP, NT5C1B, AGAP3,
LSM3, C12orf60, CCDC47, RBP3, PLXDC1, MTO1, PPP2R3C, GABPB1, PDE8A, SLC25A10, FANCA, TFEC, CAMSAP3, DDIT4, KMT5A, HOXB13, CPEB3, MAP1LC3B, MOCS2, RTN2, GLRX3, EIF3D, KAZALD1, TCP11L1, TBC1D5,
FSIP2, NUAK2, KCNH2, LMAN2, PNPLA6, MRPL51, TMEM39A, CBLIF, FOXO4, CAMSAP1, BRICD5, TAAR9, LAS1L, ITGB1BP2, PTPRCAP, ANO4, EXOC6B, NEUROG3, NKIRAS1, PRR18, ZNF24, CDCP2, TMEM208, SMIM19, POC5,
NAT9, DNAAF6, TULP4, NIT1, CYP7A1, RASSF4, SPIN4, PRAM1, ASAH2, DHDDS, TSPO, MPC1, TTI2, EAF1, FBXO31, IDO1, ZFP2, OR13A1, HS6ST1, GTF3C6, PHF21A, NIPA2, GPR63, FBXO34, VDAC3,
VASH2, ADAM17, SPDYA, ARHGEF37, ZZZ3, CCKAR, PIGT, TMEM231, E2F6, SCAND1, PRIM1, SLC9B2, NFX1, THTPA, MNMIP1, CRYBB3, FBXO7, PM20D1, LRRC14, ZFP3, EIF3F, PSMC6, ASB6, GPR180, PPHLN1,
ICAM1, TXNDC9, POFUT2, SMAD6, YPEL3, CBY3, CLTA, TSEN54, ATP5MF, GFRA4, ESF1, FAM169A, EBAG9, KATNIP, SPTLC2, SPAG7, KLHL24, THAP12, HMGA1, LIMK2, SHLD1, AP3S2, CAMTA1, MTOR, ILRUN,
DDR2, NOD2, DNAJB14, CMPK2, HOXC6, FADS3, ST3GAL3, SLC27A2, FAM151B, HOXA2, ZBTB21, NKIRAS2, IL33, TUBB4A, PAIP1, HACD1, MRPS10, GUCY1A2, DUSP28, TFAP2A, HPRT1, OSBPL7, ITSN2, ABCC1, REPS1,
LY75, ITPKB, DHX37, ZNF383, AKAP7, SMG8, SGCA, TRAF2, TBC1D31, AUNIP, TFRC, EML1, CDH7, ALMS1, MTAP, HCK, HARS1, RPL13A, TBX20, OSTC, PAX2, ZCCHC2, TLR8, MCF2, MECOM,
DNAJC1, SLC39A4, CD300LF, CCDC121, CMTM2, SLC6A13, HNF1B, HMX1, SPNS2, DRC2, RNF220, SURF2, ABCD1, BRSK2, PAM16, IFNLR1, TAGLN2, ASB12, GDAP2, KPNA2, RPRD2, CUL4A, TAS2R46, EBNA1BP2, USP5,
KCNQ2, ALKBH4, TRMU, LY6G6D, MSH5, UROS, C1QL4, B3GALT5, TRPM5, C8orf74, DISP2, OR7C1, SNX19, STARD9, CLU

Low expression (550):
OR52I2, CCNG1, CES4A, ENOX1, SUCO, LRRC3B, ECT2, CCL25, ZIC2, ZNF648, RGR, HACL2, SLC25A35, C1orf54, NIPAL2, TBC1D32, TMEM119, TOMM6, CLCA1, KRI1, METTL8, OSBPL3, MRGPRG, MMRN1, ITM2B,
LLGL2, ZHX2, DNAH5, VPS52, RHOBTB2, RETN, HSD17B10, FMO1, DNAJC4, TXNDC2, ALDH6A1, MIS12, SEC63, MATN4, CABP5, OXCT1, LIMA1, GPR33, SERPINA1, SLC25A42, ARHGEF26, CCNB1, PDE5A, LARGE2, AUP1,
CYBB, KMT5B, FAM180A, ILK, WIPF1, NEURL3, NR2F1, APOLD1, CUL2, RPL11, ZNF354A, TOM1, KMO, NEDD8, MTMR10, NME4, NEIL3, SDCCAG8, EEF1G, EGFL7, MLF2, SYTL4, QPCT, LPO, SULF2,
LRRK2, IFT38, NUPR1, PES1, ANAPC16, LACC1, WLS, NAGA, EMP3, NECAP2, SNAI1, FERMT1, SLC15A2, SLC26A11, SLC38A10, ALAS1, PIGN, F3, ZNF346, UGT2B7, SELL, FXYD1, ARAF, KANSL1, ESYT2,
TAFA3, DYNLRB2, LIPN, IFIT1B, CHAC2, SLC39A1, IER3IP1, MCFD2, ARSK, ZNF334, TMED7, FAP, DCTPP1, HMGCS2, CDCA3, ZDHHC23, ZNF551, RARS2, TRAFD1, MADD, UBE2A, TMEM168, ZCCHC9, MEGF6, PSMD3,
TPD52, LYG1, TMEM82, C10orf53, LRRC42, COL22A1, XRCC4, CLPS, CLBA1, ELMO2, RNF24, PLEKHG6, NADSYN1, GNPAT, WBP4, APH1B, ZNF91, MAMDC2, LXN, RCN3, SPATA2, SPAM1, FBLIM1, MCRIP1, BACE1,
CRIP3, VMAC, TAS2R10, RTL6, RIPOR2, NPEPPS, INMT, RSBN1, TRAF4, MAST3, ZNF565, CA13, CSTF3, SPMAP1, PDX1, FOXC1, STAT6, PNLIPRP2, SPCS1, CCNJ, COQ8A, LSR, SNRNP35, CFB, GPR26,
SSR3, CD79A, PARP8, HIF3A, ZFPM2, LOC102723903, MMP12, NME7, CASP7, UHRF1, PPRC1, INPP1, FOXH1, DNASE1L3, APBA3, C11orf96, MICAL1, TRAM1, DERA, PRDM9, KCNK4, TTPA, SGCE, MACROH2A1, PCOLCE,
PIP5K1A, STAT5B, PPIL6, XYLT2, NARS2, OTUD4, NT5C2, FXR2, RFLNB, MED29, RNASE1, PRR14, GOLGA2, DZIP3, SHANK2, KATNAL1, ZFP36L1, SMAGP, SELENON, CXCR1, CTNND1, CPNE2, TMEM237, NCOA3, ELAPOR1,
PELI1, OPLAH, MRPL27, SLC22A25, MAF1, PRKRIP1, NPM3, SNRNP25, ADPGK, COL1A1, A3GALT2, AP3D1, TTC13, MYLIP, TAAR6, NSMCE4A, AIRIM, MYOD1, ZNF496, LECT2, TEX9, RDH5, PI15, EXOC3, LYRM2,
ARFGAP3, SKI, UBQLNL, CHD3, SRPX2, MID1IP1, SLC5A11, RNPC3, MMS22L, RIPK2, WIPI2, SBDS, TTLL6, GPAT2, C7orf25, SAYSD1, FUNDC2, FIRRM, IL9R, DLG5, APIP, NRARP, TMEM154, PTPN4, EMSY,
DSTN, CHRDL1, LSM6, MND1, AQP3, SHMT1, FERMT2, ATG13, PTK2, BDKRB1, KLHL3, DCAF12, SLC34A3, TTC16, PLPPR1, ALDH18A1, KRAS, TP53RK, ADNP2, FSHR, TMEM204, GLG1, EMC2, PSMG3, FRMPD2,
APOF, CYYR1, SUMO2, SLC16A13, TBC1D13, FCGR2B, RPL27, C5orf46, KCNG3, NUCKS1, GPC6, CNPY4, TMEM17, TTC8, MMP8, ABHD16B, RBP4, LTV1, OR5J2, MTERF4, GRAP2, DDB2, SHTN1, NLRP5, PRR3,
RBPMS, PACSIN1, CYP17A1, RNF141, CSNK2A1, PAPOLG, UBE2T, AS3MT, XPO1, IL10RB, HCFC2, RHBDL1, DUSP12, MPPED2, TDP1, FNDC8, UBE2H, ZBTB22, TIMM17B, C17orf58, PRPS2, SENP3, PLB1, HSD17B12, LRRC40,
MTMR4, WWTR1, BRMS1, RPE, COL8A2, TSKU, TAFA2, DLGAP4, FAAH, DOLPP1, PLEKHF1, KCNU1, SPAG8, PTPRN2, AGXT, ARID1B, EXT2, FBXW5, SAR1A, PTGS2, MOGAT2, CA4, API5, KCNMB4, DGKG,
SMARCC2, ATAD1, CNOT9, SNX24, PTPDC1, TCEANC, GARNL3, SPHK2, PKM, PLAC1, GRIK4, SELENOW, DOHH, CREG1, PIGL, IVNS1ABP, ZC3H10, SMYD1, DDAH1, SLC6A19, GBP4, RNFT1, PLOD2, NOX4, FIS1,
CLPP, C8orf76, ADGRF2P, F2RL1, SERGEF, FERRY3, DENND1C, TRPT1, PDE10A, HSPA1L, ATF5, LIX1, SECISBP2L, POLR2D, TSPAN33, RPA3, ROM1, GFPT2, KRT24, PHF14, VCF1, UQCRC2, ABRAXAS1, SENP6, FKBP1A,
HABP2, RPGR, GCA, ADH1C, APPL2, TRAPPC14, GUCY2C, EXOC6, ZFP92, POFUT3, KLF15, DHX40, EPB41L2, ICOS, CLDN8, ZNF365, NOP53, H2BC18, DHRS7C, CYP3A5, RING1, AGBL5, DCAF12L2, B3GAT1, GPX8,
ANO1, TEX13A, ARHGAP1, PRRC1, DNAI4, MYO1B, ZNF397, C1QC, CSTPP1, OAF, SLC2A13, SQLE, BSX, KIAA1191, RIN1, SRSF6, MYF6, IQGAP2, MRPS17, MTMR9, HSD17B4, RAI14, MFNG, ZNF467, DHX16,
BBS9, FLAD1, SPP2, MTFR1L, L3MBTL3, VTI1B, ABI1, PRDX6, IGFBP1, CORT, CD47, B3GNT3, SND1, POP1, GSX2, FAM20B, GABRA1, EVC, NXPH3, ATF7IP2, COMMD3, TAGAP, NLRP2, GKN1, KRT79,
SLC68A1, GRK3, GPR20, KIAA0825, SLC7A8, SMPD4, SURF4, TAOK1, ERLIN2, PSD2, RICTOR, DARS2, SLC1A2, MPG, MFSD2A, SERPINB4, WFIKKN2, CHSY1, BCL2L2, SETD3, TMEM132A, CILK1, CNOT8, PCDHGC3, PLEKHA4,
TGFB1, ACADVL, YME1L1, CDK5R2, SPMIP8, REEP3, PBX2, MOV10, METTL25B, TTYH1, CDHR2, SDK2, SLC51B, UGT2A2, SPATS2, VPS26A, TEX38, RPL22, SASH3, CYB561, TMEM71, ACAD10, CHAF1A, ACOX1, H2BC17

Gene set: r8 part of dorsal parvicellular reticular formation
